Organism: Homo sapiens
Source: DSigDB
Evidence: Therapeutic Target Database

Inhibitor (3):
SLC6A2, SLC6A3, SLC6A4

Modulator (2):
- SLC6A3 (solute carrier family 6 member 3)
- SLC6A2 (solute carrier family 6 member 2)

Agonist (2):
HTR2B, HTR2C

Antagonist (1):
SLC18A2

Compound: MDMA
